# negative regulation of DNA recombination

Organism: Bos taurus
Source: Gene Ontology annotations
Aspect: biological process
Evidence codes: IBA biological aspect of ancestor; IEA electronic annotation

Any process that stops, prevents, or reduces the frequency, rate or extent of DNA recombination.

Genes annotated directly (1):
- RTEL1 (regulator of telomere elongation helicase 1): involved in, IBA; IEA

Genes annotated directly: involved in, IBA (9):
H1-4, H1-10, H1-1, H1-8, H1-0, H1-9, H1-2, H1-7, H1-3

Genes annotated directly: involved in, IEA (4):
- MSH2 (mutS homolog 2)
- BLM (BLM RecQ like helicase)
- MSH6 (mutS homolog 6)
- MSH3 (mutS homolog 3)

Further genes annotated to more specific terms (23):
BCL6, TERF2IP, FBH1, PARPBP, PLK1, FIGNL1, MAGEF1, CGAS, MAD2L2, POLQ, RADX, CSNK2A1, TP53BP1, KAT5, SHLD1, C1QBP, RIF1, FIRRM, ABL1, UBQLN4, HELB, KLHL15, TERF2

Identifier: GO:0045910
Synonyms: down regulation of DNA recombination; down-regulation of DNA recombination; downregulation of DNA recombination
Parent terms: is a regulation of DNA recombination; is a negative regulation of DNA metabolic process
Regulates: negatively regulates DNA recombination
Child terms with annotated genes: negative regulation of isotype switching (1); negative regulation of mitotic recombination (1); negative regulation of DNA recombination at telomere (2); negative regulation of double-strand break repair via homologous recombination (20)
